Disease: Simple Partial Status Epilepticus
Species: Homo sapiens
Database: DisGeNET, all sources
UMLS: C0751524
Class: Disease or Syndrome

Score 0.3 or more (67):
- ANK3 (ankyrin 3)
- AQP4 (aquaporin 4)
- ATP2A2 (ATPase sarcoplasmic/endoplasmic reticulum Ca2+ transporting 2)
- BDNF (brain derived neurotrophic factor)
- CASP1 (caspase 1)
- CASP3 (caspase 3)
- CASP8 (caspase 8)
- CAT (catalase)
- CD40 (CD40 molecule)
- CDH2 (cadherin 2)
- CCR3 (C-C motif chemokine receptor 3)
- CCR7 (C-C motif chemokine receptor 7)
- CCR8 (C-C motif chemokine receptor 8)
- ABCC2 (ATP binding cassette subfamily C member 2)
- CNR1 (cannabinoid receptor 1)
- CRH (corticotropin releasing hormone)
- DMD (dystrophin)
- EIF2S1 (eukaryotic translation initiation factor 2 subunit alpha)
- EPO (erythropoietin)
- PTK2B (protein tyrosine kinase 2 beta)
- FOS (Fos proto-oncogene, AP-1 transcription factor subunit)
- GAP43 (growth associated protein 43)
- GDNF (glial cell derived neurotrophic factor)
- CCR10 (C-C motif chemokine receptor 10)
- GRIA2 (glutamate ionotropic receptor AMPA type subunit 2)
- GRM1 (glutamate metabotropic receptor 1)
- GRM5 (glutamate metabotropic receptor 5)
- HMOX1 (heme oxygenase 1)
- HSPB1 (heat shock protein family B (small) member 1)
- IL1RN (interleukin 1 receptor antagonist)
- JUN (Jun proto-oncogene, AP-1 transcription factor subunit)
- JUNB (JunB proto-oncogene, AP-1 transcription factor subunit)
- JUND (JunD proto-oncogene, AP-1 transcription factor subunit)
- KCNMA1 (potassium calcium-activated channel subfamily M alpha 1)
- LAMP2 (lysosome associated membrane protein 2)
- MEF2C (myocyte enhancer factor 2C)
- NGF (nerve growth factor)
- NOS1 (nitric oxide synthase 1)
- NOS2 (nitric oxide synthase 2)
- NTF3 (neurotrophin 3)
- NTRK2 (neurotrophic receptor tyrosine kinase 2)
- NTRK3 (neurotrophic receptor tyrosine kinase 3)
- EIF2AK2 (eukaryotic translation initiation factor 2 alpha kinase 2)
- PTGS2 (prostaglandin-endoperoxide synthase 2)
- RET (ret proto-oncogene)
- SCN8A (sodium voltage-gated channel alpha subunit 8)
- CCL2 (C-C motif chemokine ligand 2)
- CCL3 (C-C motif chemokine ligand 3)
- SLC8A1 (solute carrier family 8 member A1)
- SLC8A3 (solute carrier family 8 member A3)
- SNTA1 (syntrophin alpha 1)
- SRC (SRC proto-oncogene, non-receptor tyrosine kinase)
- SSTR1 (somatostatin receptor 1)
- SSTR2 (somatostatin receptor 2)
- SSTR3 (somatostatin receptor 3)
- SSTR4 (somatostatin receptor 4)
- SSTR5 (somatostatin receptor 5)
- TNF (tumor necrosis factor)
- VEGFA (vascular endothelial growth factor A)
- PDXK (pyridoxal kinase)
- KCNK5 (potassium two pore domain channel subfamily K member 5)
- BECN1 (beclin 1)
- EIF2AK3 (eukaryotic translation initiation factor 2 alpha kinase 3)
- CCR9 (C-C motif chemokine receptor 9)
- PNPO (pyridoxamine 5'-phosphate oxidase)
- SLC12A5 (solute carrier family 12 member 5)
- CCR2 (C-C motif chemokine receptor 2)

Score 0.1 to 0.3 (1):
ABCB1
